Gene list: NLRP3 INFLAMMASOME COMPLEX
Species: Homo sapiens
Database: Enrichr library COMPARTMENTS Curated 2025
Set type: proteins located in a subcellular compartment
Resource: https://compartments.jensenlab.org/Search

Genes (9):
DDX3X, GSDMD, PYCARD, CASP1, CARD16, DHX33, NLRP3, NLRP1, CARD8
